Gene class: Elevated expression in brain (tissue) (part 3 of 4)
Species: Homo sapiens
Database: Human Protein Atlas

Genes, continued:
- RAB39B: (tissue enhanced, 11.2 nTPM)
- ARHGEF33: (tissue enhanced, 17.5 nTPM)
- PRR5L: (tissue enhanced, 25.4 nTPM)
- GABRG2: (group enriched, 40.7 nTPM)
- THY1: (tissue enhanced, 241.6 nTPM)
- FA2H (fatty acid 2-hydroxylase): (group enriched, 182.4 nTPM)
- C2orf66: (tissue enhanced, 4.7 nTPM)
- PCDH20: (tissue enhanced, 7.8 nTPM)
- CHST8: (group enriched, 17.4 nTPM)
- DGKK: (group enriched, 4.3 nTPM)
- MGAT4C: (tissue enhanced, 4.2 nTPM)
- NACAD: (group enriched, 63.4 nTPM)
- TRPC5: (tissue enhanced, 1.3 nTPM)
- OR2L13: (group enriched, 5.7 nTPM)
- GDPD1: (tissue enhanced, 11.2 nTPM)
- ERAS: (tissue enhanced, 3.2 nTPM)
- CORT: (tissue enriched, 66.5 nTPM)
- TP53INP2: (tissue enriched, 888.0 nTPM)
- CDK5R1: (tissue enriched, 71.3 nTPM)
- EMX1: (group enriched, 16.4 nTPM)
- GRIN3A (glutamate ionotropic receptor NMDA type subunit 3A): (tissue enriched, 7.1 nTPM)
- ICAM5: (tissue enriched, 22.8 nTPM)
- TCEAL7: (tissue enhanced, 120.5 nTPM)
- PCDHB9: (tissue enhanced, 4.1 nTPM)
- CACNA2D3: (tissue enhanced, 16.4 nTPM)
- SLIT1: (group enriched, 32.7 nTPM)
- PCP4L1: (tissue enhanced, 191.4 nTPM)
- ZIC2: (tissue enriched, 150.4 nTPM)
- SALL2: (tissue enhanced, 64.1 nTPM)
- TMEM229A: (tissue enhanced, 7.3 nTPM)
- APBA2: (tissue enriched, 76.5 nTPM)
- HTR3A: (group enriched, 2.3 nTPM)
- CAMKK2: (tissue enriched, 324.0 nTPM)
- LMTK1: (tissue enhanced, 103.9 nTPM)
- LINGO1: (tissue enriched, 109.9 nTPM)
- ADAM22: (tissue enriched, 48.2 nTPM)
- GPRIN3: (tissue enhanced, 10.9 nTPM)
- GDI1: (tissue enhanced, 501.7 nTPM)
- FNTB: (tissue enriched, 136.3 nTPM)
- SCN3B: (tissue enhanced, 73.3 nTPM)
- PCDHA4: (tissue enhanced, 1.9 nTPM)
- BRSK1: (group enriched, 191.3 nTPM)
- FAM131B: (tissue enriched, 55.1 nTPM)
- SCG2 (secretogranin II): (group enriched, 391.8 nTPM)
- ZNF821: (tissue enhanced, 25.3 nTPM)
- ESYT3: (tissue enhanced, 4.2 nTPM)
- GRIN2B: (tissue enriched, 6.8 nTPM)
- GNAI1: (tissue enhanced, 37.1 nTPM)
- RAC3: (tissue enhanced, 68.0 nTPM)
- CYRIA: (tissue enhanced, 46.1 nTPM)
- LRRC3B: (tissue enhanced, 23.8 nTPM)
- CYFIP2: (tissue enhanced, 82.2 nTPM)
- KCNIP3: (tissue enhanced, 30.4 nTPM)
- SLC6A1: (group enriched, 85.6 nTPM)
- RADIL: (tissue enhanced, 8.4 nTPM)
- CCDC184: (tissue enhanced, 32.4 nTPM)
- CCDC180: (group enriched, 3.7 nTPM)
- MAP6: (tissue enhanced, 83.1 nTPM)
- RASD2: (tissue enriched, 184.3 nTPM)
- HECW1: (tissue enhanced, 7.6 nTPM)
- PAQR8: (tissue enhanced, 138.7 nTPM)
- NKAIN2: (tissue enriched, 84.1 nTPM)
- NINJ2: (tissue enhanced, 48.9 nTPM)
- UNCX: (tissue enriched, 22.0 nTPM)
- LRRN1 (leucine rich repeat neuronal 1): (tissue enhanced, 15.7 nTPM)
- LILRA4: (group enriched, 4.3 nTPM)
- KRTAP5-1: (tissue enhanced, 11.1 nTPM)
- SLC7A14: (group enriched, 15.0 nTPM)
- PANO1: (tissue enhanced, 3.4 nTPM)
- SPRED3: (tissue enhanced, 3.5 nTPM)
- ST8SIA3: (tissue enhanced, 23.5 nTPM)
- PNMA3 (PNMA family member 3): (group enriched, 30.4 nTPM)
- CALN1: (tissue enhanced, 52.6 nTPM)
- PCDH11Y (protocadherin 11 Y-linked): (tissue enhanced, 2.4 nTPM)
- TSPYL4: (tissue enhanced, 88.5 nTPM)
- RAB26: (tissue enhanced, 116.2 nTPM)
- PDYN: (tissue enriched, 125.1 nTPM)
- TCEAL5: (tissue enhanced, 113.7 nTPM)
- ATL1: (tissue enhanced, 56.1 nTPM)
- GPSM1: (tissue enhanced, 105.6 nTPM)
- CNTN1: (tissue enhanced, 120.8 nTPM)
- RAB4B: (tissue enhanced, 108.8 nTPM)
- CDK5R2: (group enriched, 57.4 nTPM)
- NEFH (neurofilament heavy chain): (group enriched, 83.8 nTPM)
- ARRDC4: (tissue enhanced, 75.7 nTPM)
- KCTD4: (tissue enriched, 45.2 nTPM)
- NRXN1: (tissue enriched, 75.9 nTPM)
- MLC1: (tissue enriched, 231.9 nTPM)
- HOXD1: (tissue enhanced, 17.2 nTPM)
- C2CD4D: (tissue enhanced, 1.7 nTPM)
- CECR2: (tissue enhanced, 11.1 nTPM)
- GRIN2A: (tissue enriched, 15.1 nTPM)
- IGDCC3: (tissue enhanced, 6.3 nTPM)
- SCRT1: (tissue enriched, 76.8 nTPM)
- ACTR3B (actin related protein 3B): (tissue enhanced, 51.8 nTPM)
- IL17RB: (group enriched, 17.2 nTPM)
- SMOX: (tissue enhanced, 62.6 nTPM)
- FSD1 (fibronectin type III and SPRY domain containing 1): (tissue enriched, 34.7 nTPM)
- SHANK2: (tissue enhanced, 9.8 nTPM)
- CBLN4: (tissue enhanced, 15.6 nTPM)
- LMAN1L: (group enriched, 24.1 nTPM)
- ETNPPL: (group enriched, 264.5 nTPM)
- RAB40B: (tissue enhanced, 106.4 nTPM)
- PACS2: (group enriched, 95.7 nTPM)
- TSPAN15: (tissue enhanced, 98.0 nTPM)
- SCG3: (tissue enhanced, 155.7 nTPM)
- SLC25A53 (solute carrier family 25 member 53): (tissue enhanced, 1.4 nTPM)
- ATP1A3: (group enriched, 279.0 nTPM)
- FADS6: (tissue enhanced, 12.4 nTPM)
- PABPN1L: (tissue enhanced, 2.4 nTPM)
- MT3: (tissue enriched, 7006.0 nTPM)
- SYNGR3 (synaptogyrin 3): (tissue enriched, 125.4 nTPM)
- PLCB1: (tissue enhanced, 44.7 nTPM)
- FAM167A: (tissue enhanced, 23.9 nTPM)
- ZNF653: (tissue enhanced, 30.7 nTPM)
- SLC9A6: (tissue enhanced, 36.5 nTPM)
- CNTNAP2: (group enriched, 34.8 nTPM)
- HCRT: (tissue enriched, 400.8 nTPM)
- KCNN1: (tissue enriched, 23.3 nTPM)
- TMEFF2: (tissue enhanced, 23.3 nTPM)
- PLLP (plasmolipin): (tissue enhanced, 200.3 nTPM)
- HTR5A (5-hydroxytryptamine receptor 5A): (tissue enriched, 4.0 nTPM)
- CRACDL: (tissue enhanced, 35.0 nTPM)
- CCDC92: (tissue enhanced, 138.0 nTPM)
- NALCN: (tissue enhanced, 15.1 nTPM)
- ZCCHC12: (group enriched, 149.6 nTPM)
- UCHL1: (group enriched, 1037.7 nTPM)
- TRAJ53: (tissue enhanced, 2.9 nTPM)
- C20orf204: (tissue enriched, 10.6 nTPM)
- YJEFN3 (YjeF N-terminal domain containing 3): (tissue enriched, 202.9 nTPM)
- ASIC4 (acid sensing ion channel subunit family member 4): (group enriched, 5.9 nTPM)
- TBC1D12: (tissue enhanced, 41.1 nTPM)
- CSMD1: (group enriched, 4.0 nTPM)
- PTPRT: (tissue enhanced, 13.8 nTPM)
- CUX2: (tissue enhanced, 13.7 nTPM)
- SLC35D3: (tissue enriched, 5.7 nTPM)
- TRIM9: (group enriched, 46.3 nTPM)
- DPYSL4: (tissue enhanced, 33.8 nTPM)
- SLC6A7: (tissue enriched, 67.7 nTPM)
- PPM1H: (tissue enhanced, 34.8 nTPM)
- ABHD17A: (tissue enhanced, 203.3 nTPM)
- MAP4K4: (tissue enhanced, 230.3 nTPM)
- ADCY8: (group enriched, 8.0 nTPM)
- FABP7: (tissue enhanced, 232.2 nTPM)
- PPP1R14A: (tissue enhanced, 860.8 nTPM)
- STX1B: (tissue enriched, 141.4 nTPM)
- EMID1 (EMI domain containing 1): (tissue enhanced, 36.5 nTPM)
- HAPSTR2: (group enriched, 7.1 nTPM)
- GABRA5 (gamma-aminobutyric acid type A receptor subunit alpha5): (tissue enriched, 121.7 nTPM)
- RIMKLA: (tissue enhanced, 7.9 nTPM)
- SRGAP2C: (tissue enhanced, 33.8 nTPM)
- RNF175: (tissue enriched, 26.0 nTPM)
- GPR22: (tissue enhanced, 6.5 nTPM)
- EGR4: (tissue enriched, 19.1 nTPM)
- SH3GL2: (group enriched, 227.8 nTPM)
- FAM178B: (group enriched, 15.9 nTPM)
- SMIM13: (tissue enhanced, 28.2 nTPM)
- CALCB: (group enriched, 8.7 nTPM)
- NELL2: (tissue enhanced, 117.3 nTPM)
- SRRM3: (group enriched, 77.8 nTPM)
- NEUROG3: (group enriched, 2.3 nTPM)
- FBLL1: (group enriched, 41.4 nTPM)
- HTR1B (5-hydroxytryptamine receptor 1B): (group enriched, 2.6 nTPM)
- FBXO44: (tissue enhanced, 260.4 nTPM)
- PPIAL4H: (tissue enhanced, 2.3 nTPM)
- MEIS3: (tissue enhanced, 115.2 nTPM)
- CABLES1 (Cdk5 and Abl enzyme substrate 1): (tissue enhanced, 53.3 nTPM)
- STOML1: (tissue enhanced, 48.7 nTPM)
- DBNDD2: (tissue enhanced, 1567.7 nTPM)
- RASGRF1 (Ras protein specific guanine nucleotide releasing factor 1): (tissue enriched, 51.5 nTPM)
- SLC4A10: (group enriched, 32.6 nTPM)
- HSPBP1: (tissue enhanced, 118.3 nTPM)
- HCN3: (tissue enhanced, 19.8 nTPM)
- GPM6B: (group enriched, 709.5 nTPM)
- LRFN4 (leucine rich repeat and fibronectin type III domain containing 4): (tissue enhanced, 35.4 nTPM)
- PPP1R17 (protein phosphatase 1 regulatory subunit 17): (tissue enriched, 21.6 nTPM)
- PNOC: (group enriched, 28.3 nTPM)
- MTCL2: (tissue enriched, 70.6 nTPM)
- UCN: (tissue enhanced, 9.2 nTPM)
- NRN1: (tissue enhanced, 187.2 nTPM)
- CTXN3: (tissue enhanced, 19.8 nTPM)
- CAMK2B: (group enriched, 104.5 nTPM)
- RELL2: (tissue enhanced, 35.0 nTPM)
- SNCA: (group enriched, 263.1 nTPM)
- CARMIL3: (tissue enhanced, 22.1 nTPM)
- PSD: (tissue enhanced, 475.5 nTPM)
- PCDHGC4: (group enriched, 17.3 nTPM)
- NOVA2: (tissue enhanced, 16.3 nTPM)
- JPH4: (tissue enhanced, 136.2 nTPM)
- PDE1B: (tissue enriched, 95.6 nTPM)
- KCND3: (tissue enhanced, 28.5 nTPM)
- RHBG: (tissue enhanced, 3.0 nTPM)
- XKR4: (tissue enhanced, 2.7 nTPM)
- FREM3: (tissue enhanced, 1.2 nTPM)
- GPR17: (tissue enriched, 35.3 nTPM)
- NTNG2: (tissue enhanced, 19.6 nTPM)
- H2AC25: (tissue enhanced, 75.7 nTPM)
- SNX10: (tissue enhanced, 43.2 nTPM)
- IQCJ-SCHIP1: (tissue enhanced, 90.7 nTPM)
- HS3ST2: (tissue enhanced, 19.8 nTPM)
- APC2 (APC regulator of Wnt signaling pathway 2): (tissue enriched, 48.0 nTPM)
- SLC22A17: (group enriched, 276.8 nTPM)
- PPP3R1: (tissue enhanced, 153.9 nTPM)
- CREG2: (tissue enriched, 53.2 nTPM)
- ACBD7: (tissue enriched, 69.8 nTPM)
- SLC29A4: (tissue enhanced, 32.2 nTPM)
- TNR: (group enriched, 38.9 nTPM)
- RASGEF1A: (tissue enhanced, 19.2 nTPM)
- GALNT9: (tissue enriched, 127.7 nTPM)
- OPALIN: (tissue enriched, 139.3 nTPM)
- SHANK3: (tissue enhanced, 155.9 nTPM)
- CRH: (tissue enriched, 52.7 nTPM)
- KCNE5: (tissue enhanced, 16.6 nTPM)
- SPINK6: (tissue enhanced, 12.5 nTPM)
- CNTF: (tissue enhanced, 11.6 nTPM)
- RIPPLY2: (group enriched, 32.4 nTPM)
- CORO7-PAM16: (tissue enhanced, 1.1 nTPM)
- OR2L2: (tissue enhanced, 1.2 nTPM)
- NPIPA3: (tissue enhanced, 25.3 nTPM)
- ARHGDIG: (group enriched, 245.6 nTPM)
- KCNH5: (tissue enhanced, 2.1 nTPM)
- B3GALT1: (tissue enhanced, 5.3 nTPM)
- ARL8A: (tissue enhanced, 157.0 nTPM)
- KCNA6: (tissue enriched, 9.1 nTPM)
- CALB2: (tissue enhanced, 304.9 nTPM)
- SLC32A1: (tissue enriched, 44.4 nTPM)
- SEPTIN8 (septin 8): (tissue enriched, 749.6 nTPM)
- GALNTL6: (tissue enhanced, 3.9 nTPM)
- CCER2 (coiled-coil glutamate rich protein 2): (tissue enhanced, 4.7 nTPM)
- RHOXF1: (tissue enhanced, 12.3 nTPM)
- TMEM121: (tissue enhanced, 11.8 nTPM)
- CCK: (group enriched, 431.5 nTPM)
- OSTN: (tissue enhanced, 1.2 nTPM)
- ARHGAP21: (tissue enhanced, 74.7 nTPM)
- PHLPP1: (tissue enhanced, 31.8 nTPM)
- BRINP3: (tissue enhanced, 24.9 nTPM)
- KCNH8: (group enriched, 10.2 nTPM)
- HBQ1: (group enriched, 13.5 nTPM)
- HOMER1: (tissue enhanced, 27.6 nTPM)
- RNF182: (tissue enhanced, 15.9 nTPM)
- RPS6KL1: (tissue enhanced, 31.0 nTPM)
- H2BC26: (tissue enhanced, 6.1 nTPM)
- CXXC5: (tissue enhanced, 146.8 nTPM)
- DOCK3: (tissue enhanced, 18.5 nTPM)
- DCLK1: (tissue enhanced, 93.3 nTPM)
- CDH8: (tissue enhanced, 16.0 nTPM)
- SPECC1: (tissue enhanced, 42.9 nTPM)
- APBA1: (tissue enhanced, 35.1 nTPM)
- TMEM163: (tissue enhanced, 44.4 nTPM)
- PGP: (tissue enhanced, 59.6 nTPM)
- GPR149: (tissue enhanced, 2.4 nTPM)
- CPNE5 (copine 5): (group enriched, 131.7 nTPM)
- RAP1GAP: (tissue enhanced, 242.8 nTPM)
- TSPAN5: (tissue enhanced, 67.3 nTPM)
- KANK4: (tissue enhanced, 9.2 nTPM)
- CSAG1: (group enriched, 1.9 nTPM)
- KANTR: (tissue enriched, 4.7 nTPM)
- DOC2A: (group enriched, 91.7 nTPM)
- RXFP1: (tissue enhanced, 13.3 nTPM)
- DOC2B (double C2 domain beta): (tissue enhanced, 53.3 nTPM)
- ADISSP: (tissue enhanced, 318.6 nTPM)
- DNAH9: (tissue enhanced, 13.5 nTPM)
- TMEM272: (tissue enriched, 13.8 nTPM)
- RFPL1: (tissue enriched, 16.4 nTPM)
- SEMA3B: (tissue enhanced, 159.5 nTPM)
- RTN4RL2: (group enriched, 34.0 nTPM)
- EPHA4: (tissue enhanced, 23.6 nTPM)
- UBAP1L: (group enriched, 15.5 nTPM)
- MTURN: (tissue enriched, 1847.2 nTPM)
- UCMA: (tissue enhanced, 2.6 nTPM)
- MDGA1: (tissue enriched, 80.5 nTPM)
- PRRG3: (tissue enhanced, 11.0 nTPM)
- PRR18: (tissue enriched, 50.1 nTPM)
- RGS6: (tissue enhanced, 11.5 nTPM)
- SKOR1: (tissue enriched, 8.3 nTPM)
- GRIK5: (tissue enhanced, 30.5 nTPM)
- STUM: (group enriched, 47.5 nTPM)
- CTNNA2: (group enriched, 88.2 nTPM)
- SHC4: (tissue enhanced, 14.7 nTPM)
- UBASH3B: (tissue enhanced, 21.2 nTPM)
- LYNX1: (tissue enhanced, 124.9 nTPM)
- TMEM74: (tissue enhanced, 2.7 nTPM)
- OR7A5: (tissue enhanced, 2.6 nTPM)
- LSAMP (limbic system associated membrane protein): (tissue enhanced, 56.9 nTPM)
- PROKR2: (tissue enhanced, 1.5 nTPM)
- SYT17: (tissue enhanced, 28.1 nTPM)
- SMIM10L2A: (group enriched, 38.6 nTPM)
- KRTAP5-2: (group enriched, 2.1 nTPM)
- ST8SIA5: (group enriched, 23.2 nTPM)
- TMEM235: (tissue enriched, 38.2 nTPM)
- RASGRP3 (RAS guanyl releasing protein 3): (tissue enhanced, 47.4 nTPM)
- DNAJB2: (tissue enhanced, 284.8 nTPM)
- EIF4E1B: (tissue enhanced, 4.4 nTPM)
- NSG2: (tissue enriched, 442.8 nTPM)
- STMN2: (tissue enriched, 576.2 nTPM)
- CDH15: (group enriched, 79.7 nTPM)
- PSRC1: (group enriched, 91.4 nTPM)
- DIRAS3: (group enriched, 184.1 nTPM)
- GNAO1: (tissue enhanced, 133.2 nTPM)
- ZNF273: (tissue enhanced, 10.7 nTPM)
- PPP1R1B: (group enriched, 1368.7 nTPM)
- NALF1: (tissue enhanced, 8.5 nTPM)
- PHACTR3: (group enriched, 94.1 nTPM)
- HMX1: (group enriched, 1.9 nTPM)
- PFN2: (tissue enhanced, 341.8 nTPM)
- STK32C: (tissue enhanced, 46.3 nTPM)
- POU3F2 (POU class 3 homeobox 2): (tissue enriched, 11.1 nTPM)
- KCNQ3: (tissue enriched, 15.7 nTPM)
- TLL2: (tissue enhanced, 1.5 nTPM)
- ENSG00000264668: (tissue enhanced, 1.2 nTPM)
- HMX3: (tissue enriched, 4.5 nTPM)
- DIPK1C: (tissue enhanced, 36.3 nTPM)
- TMEM240: (tissue enriched, 61.2 nTPM)
- DEAF1: (tissue enriched, 42.8 nTPM)
- PRR7: (tissue enhanced, 31.9 nTPM)
- PRKCB: (tissue enhanced, 104.6 nTPM)
- PPIP5K1: (tissue enhanced, 65.3 nTPM)
- TCERG1L: (tissue enhanced, 7.3 nTPM)
- HS3ST5: (tissue enhanced, 6.9 nTPM)
- CNTN2: (tissue enriched, 157.3 nTPM)
- PKD1: (tissue enhanced, 199.9 nTPM)
- PLPPR1: (group enriched, 24.7 nTPM)
- FKBP1B: (tissue enhanced, 73.7 nTPM)
- GPR45: (tissue enhanced, 1.0 nTPM)
- SCN4B: (tissue enhanced, 28.4 nTPM)
- PTER: (tissue enhanced, 40.6 nTPM)
- NKX2-8 (NK2 homeobox 8): (group enriched, 5.1 nTPM)
- ENOPH1: (tissue enhanced, 129.4 nTPM)
- NOXO1: (tissue enhanced, 5.4 nTPM)
- MGAT5B: (tissue enriched, 39.4 nTPM)
- DLGAP1: (tissue enriched, 51.7 nTPM)
- CALB1: (tissue enhanced, 90.7 nTPM)
- SCD: (tissue enhanced, 979.4 nTPM)
- CPNE9: (tissue enriched, 36.8 nTPM)
- SMIM10L2B: (group enriched, 38.2 nTPM)
- SNAP91: (tissue enhanced, 105.4 nTPM)
- HSD11B1L: (tissue enriched, 88.9 nTPM)
- ENKUR: (tissue enhanced, 11.3 nTPM)
- MGAT3: (tissue enhanced, 41.3 nTPM)
- PAK6: (tissue enhanced, 31.0 nTPM)
- INSYN1: (tissue enhanced, 45.0 nTPM)
- KIAA0408: (tissue enhanced, 21.6 nTPM)
- NRG2: (tissue enhanced, 11.6 nTPM)
- TAFA4: (group enriched, 6.9 nTPM)
- TMEM229B: (tissue enhanced, 25.4 nTPM)
- C1QTNF4: (tissue enriched, 129.5 nTPM)
- ENTPD3: (tissue enhanced, 23.3 nTPM)
- NRIP3: (tissue enhanced, 52.0 nTPM)
- HABP4: (tissue enhanced, 109.9 nTPM)
- MAS1: (tissue enriched, 2.0 nTPM)
- MMP16 (matrix metallopeptidase 16): (tissue enhanced, 5.3 nTPM)
- GUK1: (tissue enhanced, 463.7 nTPM)
- ZNF30: (tissue enhanced, 12.5 nTPM)
- BGLAP: (group enriched, 12.7 nTPM)
- CNTNAP1: (tissue enhanced, 72.7 nTPM)
- CDR2L: (tissue enhanced, 58.8 nTPM)
- PPP1R16B: (tissue enhanced, 73.0 nTPM)
- DGKZ: (tissue enhanced, 223.0 nTPM)
- FEZ1: (tissue enriched, 281.1 nTPM)
- LRRC4: (tissue enhanced, 28.6 nTPM)
- NRG4: (tissue enhanced, 8.9 nTPM)
- GAL3ST3: (tissue enhanced, 9.1 nTPM)
- MAP2: (group enriched, 259.5 nTPM)
- TMEM63C: (group enriched, 53.9 nTPM)
- DNER: (tissue enhanced, 121.9 nTPM)
- BSCL2: (tissue enhanced, 274.6 nTPM)
- TUBB3: (tissue enriched, 344.3 nTPM)
- ARSF: (tissue enhanced, 4.8 nTPM)
- L3MBTL1: (tissue enhanced, 13.5 nTPM)
- FOXG1: (tissue enriched, 25.9 nTPM)
- NCDN: (tissue enriched, 912.9 nTPM)
- PTPN5: (tissue enriched, 301.3 nTPM)
- PLPPR5: (tissue enhanced, 6.5 nTPM)
- MAGED4: (tissue enhanced, 17.0 nTPM)
- OCM: (tissue enhanced, 6.7 nTPM)
- GABRG1: (tissue enriched, 20.9 nTPM)
- FXYD7: (tissue enriched, 322.5 nTPM)
- POLB: (tissue enhanced, 176.1 nTPM)
- MYO16 (myosin XVI): (tissue enhanced, 2.6 nTPM)
- TMIE: (tissue enhanced, 14.0 nTPM)
- CABP7 (calcium binding protein 7): (tissue enriched, 52.8 nTPM)
- NPAS3: (tissue enhanced, 12.8 nTPM)
- TIGD3: (tissue enhanced, 5.0 nTPM)
- C17orf114: (tissue enhanced, 6.3 nTPM)
- ENSG00000286015: (tissue enriched, 1.7 nTPM)
- WASF3: (tissue enhanced, 58.7 nTPM)
- FAM181A: (group enriched, 13.9 nTPM)
- TLCD3B: (tissue enhanced, 83.9 nTPM)
- SH3GL3: (group enriched, 56.9 nTPM)
- LYPD1 (LY6/PLAUR domain containing 1): (group enriched, 35.8 nTPM)
- DPYSL2: (tissue enhanced, 231.1 nTPM)
- CLDN6: (tissue enhanced, 1.0 nTPM)
- SCRT2 (scratch family transcriptional repressor 2): (group enriched, 3.9 nTPM)
- RASGRP1: (tissue enhanced, 23.3 nTPM)
- OR2H2: (tissue enhanced, 2.2 nTPM)
- CCNI2: (tissue enhanced, 4.6 nTPM)
- MMP24: (tissue enriched, 67.5 nTPM)
- ZIC1: (tissue enriched, 536.2 nTPM)
- CTXND1 (cortexin domain containing 1): (tissue enhanced, 25.1 nTPM)
- CSMD2 (CUB and Sushi multiple domains 2): (tissue enhanced, 2.4 nTPM)
- LRRTM3: (tissue enhanced, 10.4 nTPM)
- PCDH10 (protocadherin 10): (group enriched, 35.0 nTPM)
- CHCHD6: (tissue enhanced, 62.3 nTPM)
- LHX5: (group enriched, 3.3 nTPM)
- FAM135B: (group enriched, 6.6 nTPM)
- KCNC3: (tissue enhanced, 56.7 nTPM)
- ANKS6 (ankyrin repeat and sterile alpha motif domain containing 6): (tissue enhanced, 26.4 nTPM)
- KLC2: (tissue enhanced, 147.1 nTPM)
- SRGAP2B: (group enriched, 55.9 nTPM)
- CA10: (tissue enhanced, 120.4 nTPM)
- PHYHIPL: (tissue enhanced, 51.4 nTPM)
- KIF21B: (tissue enhanced, 19.3 nTPM)
- FEZF1: (tissue enhanced, 13.1 nTPM)
- RGS14: (tissue enriched, 239.9 nTPM)
- SEC61A2: (tissue enhanced, 31.5 nTPM)
- PNPLA5: (tissue enhanced, 2.6 nTPM)
- CNPY1: (group enriched, 8.5 nTPM)
- TMEM125: (tissue enhanced, 64.4 nTPM)
- CADM2: (group enriched, 48.5 nTPM)
- CADPS: (tissue enhanced, 77.2 nTPM)
- ECEL1: (group enriched, 84.5 nTPM)
- KLHL4 (kelch like family member 4): (tissue enhanced, 9.6 nTPM)
- ADGRB3: (group enriched, 28.2 nTPM)
- GFOD2: (tissue enhanced, 58.6 nTPM)
- GALNT13: (tissue enhanced, 19.8 nTPM)
- CKMT1B: (tissue enhanced, 112.1 nTPM)
- SIDT1: (tissue enhanced, 10.6 nTPM)
- OPRK1: (tissue enhanced, 3.8 nTPM)
- GCSAML: (tissue enhanced, 4.9 nTPM)
- CACNA1E: (tissue enriched, 16.6 nTPM)
- CELSR3: (tissue enhanced, 15.4 nTPM)
- NAT14 (N-acetyltransferase 14 (putative)): (tissue enhanced, 66.2 nTPM)
- CRB2: (tissue enhanced, 6.8 nTPM)
- RNF112: (tissue enriched, 105.5 nTPM)
- LZTS3 (leucine zipper tumor suppressor family member 3): (tissue enhanced, 175.2 nTPM)
- BHLHE22: (tissue enriched, 22.8 nTPM)
- SEPTIN4: (group enriched, 1097.2 nTPM)
- ZNF483: (tissue enhanced, 19.7 nTPM)
- VAT1L: (tissue enhanced, 123.1 nTPM)
- GPR26: (tissue enriched, 4.2 nTPM)
- SPRN: (group enriched, 12.6 nTPM)
- PSAT1: (tissue enhanced, 153.9 nTPM)
- MMD: (tissue enhanced, 101.7 nTPM)
- CNTFR: (tissue enhanced, 106.8 nTPM)
- BTBD8: (group enriched, 12.6 nTPM)
- KCNA4: (tissue enhanced, 7.9 nTPM)
- PCDHGB1: (tissue enriched, 11.9 nTPM)
- KLHL32: (group enriched, 20.2 nTPM)
- ZMAT4: (group enriched, 12.9 nTPM)
- HES6: (tissue enhanced, 56.2 nTPM)
- KCND2: (tissue enriched, 32.3 nTPM)
- GRP: (tissue enhanced, 12.4 nTPM)
- NHLH2: (group enriched, 6.6 nTPM)
- KCNS2: (tissue enhanced, 4.0 nTPM)
- CCNB3: (group enriched, 2.6 nTPM)
- EID2B: (tissue enhanced, 15.5 nTPM)
- HSPA12A: (tissue enhanced, 27.0 nTPM)
- DTX4: (tissue enhanced, 55.5 nTPM)
- C2CD4C: (tissue enriched, 27.0 nTPM)
- ENSG00000255641: (tissue enhanced, 6.4 nTPM)
- PRRT2: (tissue enhanced, 305.2 nTPM)
- PLEKHH1: (tissue enhanced, 42.2 nTPM)
- P2RX2: (tissue enhanced, 12.3 nTPM)
- CACNA1I: (tissue enhanced, 9.7 nTPM)
- ZFR2: (group enriched, 15.0 nTPM)
- ENTREP2 (endosomal transmembrane epsin interactor 2): (tissue enriched, 23.2 nTPM)
- PRKACB: (tissue enhanced, 178.7 nTPM)
- GABRE: (tissue enhanced, 13.5 nTPM)
- ARPP19 (cAMP regulated phosphoprotein 19): (tissue enhanced, 481.4 nTPM)
- ANKRD63: (tissue enriched, 17.7 nTPM)
- ATRNL1: (tissue enhanced, 17.2 nTPM)
- FBXO2: (tissue enhanced, 374.1 nTPM)
- PAAF1 (proteasomal ATPase associated factor 1): (tissue enhanced, 110.8 nTPM)
- ARHGAP22 (Rho GTPase activating protein 22): (tissue enriched, 36.7 nTPM)
- DYNC1I1: (tissue enhanced, 61.4 nTPM)
- CNMD: (group enriched, 6.4 nTPM)
- AMPD2: (tissue enhanced, 68.9 nTPM)
- JAKMIP3: (tissue enhanced, 5.2 nTPM)
- SYN3: (tissue enhanced, 5.0 nTPM)
- LRRC4C: (group enriched, 19.4 nTPM)
- ZGLP1 (zinc finger GATA like protein 1): (tissue enhanced, 12.7 nTPM)
- HTR1E: (tissue enhanced, 3.5 nTPM)
- SMIM48: (group enriched, 363.4 nTPM)
- GALNT16: (tissue enhanced, 32.4 nTPM)
- SH2D5: (tissue enhanced, 16.8 nTPM)
- DISP2: (tissue enriched, 25.8 nTPM)
- SLAIN1: (tissue enriched, 334.8 nTPM)
- MAG: (tissue enriched, 699.7 nTPM)
- ELMO1: (tissue enhanced, 117.5 nTPM)
- OLFM2: (tissue enhanced, 168.1 nTPM)
- RTP5 (receptor transporter protein 5 (putative)): (tissue enriched, 49.6 nTPM)
- SLC38A8: (tissue enhanced, 2.3 nTPM)
- CRTAM: (tissue enriched, 128.2 nTPM)
- C10orf105: (tissue enriched, 12.8 nTPM)
- LASP1NB: (tissue enhanced, 13.7 nTPM)
- ACHE: (group enriched, 103.9 nTPM)
- GPR37L1: (tissue enriched, 44.8 nTPM)
- PITPNM3: (tissue enhanced, 37.5 nTPM)
- EPHB6: (tissue enhanced, 69.8 nTPM)
- RELN: (group enriched, 26.2 nTPM)
- ASCL1: (tissue enhanced, 15.5 nTPM)
- NKAIN1: (group enriched, 28.4 nTPM)
- MYRF: (tissue enhanced, 69.1 nTPM)
- GAP43: (tissue enriched, 473.7 nTPM)
- KLHL35: (tissue enhanced, 10.4 nTPM)
- ACSL6: (tissue enhanced, 29.5 nTPM)
- CALM3: (tissue enhanced, 1443.6 nTPM)
- COL11A2: (group enriched, 14.2 nTPM)
- MEGF11: (group enriched, 23.8 nTPM)
- NRSN2: (tissue enhanced, 152.5 nTPM)
- KCNA2: (group enriched, 33.6 nTPM)
- PNMA8A: (tissue enhanced, 75.8 nTPM)
- SRGAP2: (tissue enhanced, 122.7 nTPM)
- AP2A2: (tissue enhanced, 50.3 nTPM)
- TTBK1: (group enriched, 14.5 nTPM)
- TFPT: (tissue enriched, 90.2 nTPM)
- ADAP1 (ArfGAP with dual PH domains 1): (tissue enhanced, 131.1 nTPM)
- HPSE2: (tissue enhanced, 28.1 nTPM)
- PLEKHB1: (tissue enhanced, 2714.0 nTPM)
- ZCCHC17: (tissue enhanced, 137.7 nTPM)
- RGS20: (tissue enriched, 36.6 nTPM)
- KIAA0513: (tissue enhanced, 54.3 nTPM)
- MSANTD1: (tissue enhanced, 5.7 nTPM)
- HS6ST3: (tissue enhanced, 16.1 nTPM)
- CAMKV (CaM kinase like vesicle associated): (tissue enriched, 220.1 nTPM)
- TRH: (group enriched, 62.7 nTPM)
- CDIP1: (tissue enhanced, 159.5 nTPM)
- PALM: (tissue enhanced, 292.8 nTPM)
- GPR37: (group enriched, 67.2 nTPM)
- NKX6-2: (tissue enriched, 104.4 nTPM)
- CHST6: (tissue enhanced, 7.4 nTPM)
- SMIM18: (group enriched, 8.8 nTPM)
- PLPPR4: (tissue enriched, 50.1 nTPM)
- CSPG5: (group enriched, 103.3 nTPM)
- MAPK8IP2: (tissue enriched, 103.2 nTPM)
- FRRS1L (ferric chelate reductase 1 like): (tissue enhanced, 26.9 nTPM)
- C20orf203: (tissue enhanced, 1.7 nTPM)
- SYBU: (tissue enhanced, 92.9 nTPM)
- CKB: (tissue enhanced, 1487.2 nTPM)
- DCLK2: (tissue enhanced, 45.8 nTPM)
- SCAMP5: (tissue enhanced, 200.0 nTPM)
- STOX1: (tissue enhanced, 28.7 nTPM)
- DMRTC1: (group enriched, 12.0 nTPM)
- TPBGL: (tissue enhanced, 4.1 nTPM)
- DRAXIN: (tissue enhanced, 1.0 nTPM)
- KCNH1: (tissue enriched, 15.6 nTPM)
- CGREF1: (tissue enhanced, 44.6 nTPM)
- CLEC4G: (tissue enhanced, 21.0 nTPM)
- TSPAN9: (tissue enhanced, 148.5 nTPM)
- KLC1: (tissue enhanced, 513.1 nTPM)
- SLITRK3: (tissue enhanced, 9.3 nTPM)
- REEP2 (receptor accessory protein 2): (tissue enhanced, 141.9 nTPM)
- AGAP3: (tissue enhanced, 264.6 nTPM)
- MYCN: (tissue enhanced, 5.8 nTPM)
- SYT11 (synaptotagmin 11): (tissue enhanced, 227.7 nTPM)
- HOXB8: (tissue enhanced, 40.1 nTPM)
- GPR6: (tissue enriched, 34.4 nTPM)
- PAX3: (tissue enhanced, 2.7 nTPM)
